Disease: mandibulofacial dysostosis, Guion-Almeida type
Species: Drosophila melanogaster
Database: Alliance of Genome Resources disease annotations
Description: A syndrome characterized by progressive microcephaly, micrognathia, microtia, dysplastic ears, preauricular skin tags, speech delay, significant developmental delay, midface and malar hypoplasia.
Identifier: DOID:0080196
Synonyms: growth and mental retardation, mandibulofacial dysostosis, microcephaly, and cleft palate; mandibulofacial dysostosis-microcephaly syndrome; mandibulofacial dysostosis with microcephaly; MFDGA; MFDM; MFDM syndrome
Parent terms: is a autosomal dominant disease; is a intellectual disability; is a microcephaly; is a syndrome; is a Mandibulofacial Dysostosis
Evidence codes: IEA electronic annotation

Associated genes (1):
- CG4849 (uncharacterized protein): implicated via orthology, IEA based on EFTUD2 (Hsa), Eftud2 (Mmu), SNU114 (Sce), eftud2 (Dre)
